# Cppaapa

Organism: Caenorhabditis elegans
Source: Alliance of Genome Resources curated wild-type expression

Embryonic cell of pedigree Cppaapa.

Genes expressed here (2):
- pha-1 (F-box domain-containing protein;FTH domain-containing protein): (Nematoda Life Stage, in situ reporter) PMID:7607088
- hlh-1 (Myoblast determination protein 1 homolog): (Nematoda Life Stage, RNA in situ) PMID:7607073; (Nematoda Life Stage, immunohistochemistry) PMID:2175254

Identifier: WBbt:0005926
Parent terms: is a body wall muscle cell from C lineage; is a embryonic cell; is a VLR
